# increased chromatin binding at promoter element during glucose starvation

Organism: Schizosaccharomyces pombe
Source: PomBase single-locus phenotype annotations

A molecular function phenotype in which occurrence of chromatin binding by a gene product (usually a protein) at one or more specific promoter element(s) is increased when the cell is subject to glucose starvation.

Genes whose perturbation gives this phenotype (1):
- php5 (CCAAT-binding factor complex histone fold subunit Php5): php5delta (deletion, Chromatin immunoprecipitation experiment) PMID:28934464

Identifier: FYPO:0006756
Synonyms: increased chromatin binding at promoter element during glucose depletion
Parent terms: is a increased chromatin binding
